Phenotype: small dorsal pancreas
Species: Mus musculus
Database: Mouse Genome Informatics, Mammalian Phenotype annotations of single-gene genotypes
Description: reduced size of the transient embryonic structure that fuses with the ventral pancreas during development to form a single organ; the dorsal pancreatic bud gives rise to the body, tail, and isthmus of the pancreas
Identifier: MP:0014113
Synonyms: decreased dorsal pancreatic anlagen size; decreased dorsal pancreatic bud size; reduced dorsal pancreatic anlagen size; reduced dorsal pancreatic bud size
Parent terms: is a abnormal dorsal pancreas morphology

Genes whose perturbation gives this phenotype (1):
- Morc2a (microrchidia 2A): Morc2a<em1(IMPC)Wtsi>/Morc2a<em1(IMPC)Wtsi>
